# MET (MET proto-oncogene, receptor tyrosine kinase)

Organism: Homo sapiens
Source: KEA3, Cheng.PPI library
Content: binding partners compiled by Cheng and colleagues

Interacting proteins (48):
- CASP3 (caspase 3)
- SRC (SRC proto-oncogene, non-receptor tyrosine kinase)
- PTPRC (protein tyrosine phosphatase receptor type C)
- PTPN11 (protein tyrosine phosphatase non-receptor type 11)
- HGF (hepatocyte growth factor)
- PTPRJ (protein tyrosine phosphatase receptor type J)
- DNAJA3 (DnaJ heat shock protein family (Hsp40) member A3)
- FAS (Fas cell surface death receptor)
- CTNNB1 (catenin beta 1)
- PTPRK (protein tyrosine phosphatase receptor type K)
- GRB2 (growth factor receptor bound protein 2)
- CNR1 (cannabinoid receptor 1)
- PTPN1 (protein tyrosine phosphatase non-receptor type 1)
- SNAPIN (SNAP associated protein)
- HGFAC (HGF activator)
- EGFR (epidermal growth factor receptor)
- PLXNB1 (plexin B1)
- ITGB4 (integrin subunit beta 4)
- BAG1 (BAG cochaperone 1)
- INPP5D (inositol polyphosphate-5-phosphatase D)
- VAV1 (vav guanine nucleotide exchange factor 1)
- YWHAZ (tyrosine 3-monooxygenase/tryptophan 5-monooxygenase activation protein zeta)
- SHC1 (SHC adaptor protein 1)
- PLCG1 (phospholipase C gamma 1)
- PIK3R1 (phosphoinositide-3-kinase regulatory subunit 1)
- STAT3 (signal transducer and activator of transcription 3)
- PTPRO (protein tyrosine phosphatase receptor type O)
- PCBD2 (pterin-4 alpha-carbinolamine dehydratase 2)
- HGS (hepatocyte growth factor-regulated tyrosine kinase substrate)
- DAPK3 (death associated protein kinase 3)
- MUC20 (mucin 20, cell surface associated)
- SNX2 (sorting nexin 2)
- RANBP9 (RAN binding protein 9)
- SMC1A (structural maintenance of chromosomes 1A)
- SPSB1 (splA/ryanodine receptor domain and SOCS box containing 1)
- INPPL1 (inositol polyphosphate phosphatase like 1)
- CBL (Cbl proto-oncogene)
- GAB1 (GRB2 associated binding protein 1)
- PTPN3 (protein tyrosine phosphatase non-receptor type 3)
- RANBP10 (RAN binding protein 10)
- CTTN (cortactin)
- PLXNB3 (plexin B3)
- PTPRB (protein tyrosine phosphatase receptor type B)
- GLMN (glomulin)
- PTPN12 (protein tyrosine phosphatase non-receptor type 12)
- PLXNB2 (plexin B2)
- KDR (kinase insert domain receptor)
- PTPRG (protein tyrosine phosphatase receptor type G)
